# neutrophil, bone marrow

Organism: Homo sapiens
Source: Human Reference Atlas ASCT+B tables
Organ: bone marrow

Gene markers (7):
ARG1, FCN1, ITGAM, MMP9, ORM1, PGLYRP1, S100A12

Protein markers (10):
- CD15+
- CD11b+
- CD13+
- CD66b+
- CD16hi
- CD43+
- CD49d-
- CD87+
- CD35+
- CD64-

Located in: Bone marrow
